Arachnodactyly
Homo sapiens, Harmonizome dataset DisGeNET Gene-Disease Associations

Abnormally long and slender fingers (spider fingers). (Human Phenotype Ontology, HP_0001166)

Link: https://www.disgenet.org/browser/0/1/0/C0003706
Set type: disease
Association: gene-disease associations curated from genetic association studies
Measurement: genetic association by data aggregation from genome-wide association and other genetic association studies

Genes (102):
ABL1, ACTA2, ACTG2, AMER1, ARVCF, ASXL3, B4GALT7, BCR, BMP15, CBS, CHN1, CHRNG, CHST14, CNTN1, COL11A1, COL1A1, COL2A1, COL5A1, COL5A2, COMT, CRKL, CTSC, CYP26B1, DSE, EFEMP2,
ELN, FBLN5, FBN1, FBN2, FGFR2, FGFR3, FKRP, FLNA, FOXE3, FSHR, FZD4, GP1BB, HERC1, HIRA, JMJD1C, KANSL1, LAGE3, LETM1, LOX, MAPK1, MAT2A, MED12, MFAP5, MRPS22, MTM1,
MYH11, MYLK, NELFA, NPR2, NPR3, NR5A1, NSD2, NUP107, OSGEP, OTUD6B, PEPD, PIEZO2, PLOD1, POR, PQBP1, PRDM5, PRKG1, PSMB8, PSMC3IP, PTCH1, PTCH2, PYCR2, RREB1, SATB2, SCARF2,
SEC24C, SH2B1, SIN3A, SKI, SLC2A10, SMAD3, SMARCE1, SMS, SON, SPIDR, STRN4, STUB1, SUFU, TBX1, TGFB2, TGFB3, TGFBR1, TGFBR2, TMEM94, TRIM8, UBE3B, UFD1, UPF3B, VPS13B, WFS1,
ZDHHC9, ZNF469
